LMO4 (Homo sapiens): relations recorded in MSigDB transcription factor motif sets

LMO4 has its expression controlled by AHR; ALX1; ATF1; ATF2; ATF3; ATF4; ATF6; ATP12A; CEBPA; CEBPB; CEBPG; CREB1; DDIT3; ETS2; FOXA2; FOXC1; FOXD1; FOXD3; FOXF2; FOXJ1; FOXM1; FOXO1; FOXO4; FOXQ1; GATA1.
LMO4 has its expression controlled by GTF2A1; GTF2A2; HAND1; HMGA1; HNF1A; HOXA5; IRF1; JUN; LEF1; LHX3; MAFG; MAZ; MECOM; MYOD1; NF1; NFE2L2; NFIL3; NR1H4; ONECUT1; PAX2; PAX4; PITX2; POU2F1; POU3F2; REPIN1.
LMO4 has its expression controlled by SMAD4; SOX5; SP1; SP3; SPZ1; SRY; STAT5A; STAT6; TFAP2A; TFAP2C; TRAF4; UBP1; VDR; VSX1; ZEB1; ZHX2.